Cell type: Non-recirculating tissue-resident memory T cell, Pancreas
Species: Homo sapiens
Database: CellMarker 2.0
Papers: Tissue-Resident Memory T Cells Mediate Immune Homeostasis in the Human Pancreas through the PD-1/PD-L1 Pathway. Cell reports 2019 (PMID 31851923)
Tissue: Pancreas
Condition: normal

Marker genes (3):
- PDCD1 (programmed cell death 1): reported as PD-1; experiment (PMID 31851923)
- ITGA1 (integrin subunit alpha 1): reported as CD49a; experiment (PMID 31851923)
- ITGAE (integrin subunit alpha E): reported as CD103; experiment (PMID 31851923)
